Organism: Xenopus tropicalis
Source: Alliance of Genome Resources disease annotations
Evidence codes: IEA electronic annotation

Associated genes (1):
- fbn1 (fibrillin 1): implicated via orthology, IEA based on FBN1 (Hsa)

Disease: stiff skin syndrome
A skin disease characterized by hard, thick skin, usually over the entire body, limiting joint mobility and causing flexion contractures that has material basis in heterozygous mutation in the FBN1 gene on chromosome 15q21.1.
Identifier: DOID:0111561
Synonyms: SSKS
Parent terms: is a autosomal dominant disease; is a syndrome; is a Contracture; is a Genetic Skin Diseases
